OAZ2 (Homo sapiens): relations recorded in curated interaction databases

OAZ2 interacts with AZIN1 (IntAct/BioGRID) [PMID 17353931, 26186194, 28514442, 33961781]; AZIN2 (IntAct/BioGRID) [PMID 28514442, 33961781]; BDKRB1 (IntAct/BioGRID) [PMID 28298427]; CDR2 (IntAct/BioGRID) [PMID 32296183]; E2F1 (BIND) [PMID 12629508]; ELAVL1 (BioGRID) [PMID 19322201]; HNF4A (BIND) [PMID 14988562]; MOV10 (BioGRID) [PMID 22658674]; MYC (BioGRID) [PMID 29445227]; NXF1 (BioGRID) [PMID 22658674]; OAZ1 (HPRD) [PMID 15355308]; ODC1 (IntAct/BioGRID/HPRD) [PMID 12359729, 17353931]; ONECUT1 (BIND) [PMID 14988562]; RB1 (BIND) [PMID 12629508]; SYTL3 (IntAct/BioGRID) [PMID 32296183]; TRIM25 (BioGRID) [PMID 29117863].